microRNA set: mir-3140
Species: Homo sapiens
Database: miEAA, miRBase Family precursor

microRNAs (1):
- hsa-mir-3140
